# 1-phosphatidyl-1D-myo-inositol 4,5-bisphosphate metabolic process

Organism: Homo sapiens
Source: Gene Ontology annotations
Aspect: biological process
Evidence codes: IDA direct assay; IEA electronic annotation; ISS sequence or structural similarity

The chemical reactions and pathways involving 1-phosphatidyl-1D-myo-inositol 4,5-bisphosphate.

Genes annotated directly (4):
- PITPNM1 (phosphatidylinositol transfer protein membrane associated 1): involved in, IDA PMID:26028218; IEA
- PITPNM2 (phosphatidylinositol transfer protein membrane associated 2): involved in, IEA
- TIPE3 (TNF alpha induced protein 8 like 3): involved in, ISS
- VAPB (VAMP associated protein B and C): involved in, ISS

Further genes annotated to more specific terms (5):
- PIP4K2A (phosphatidylinositol-5-phosphate 4-kinase type 2 alpha)
- PITPNC1 (phosphatidylinositol transfer protein cytoplasmic 1)
- SYNJ1 (synaptojanin 1)
- PIP4K2C (phosphatidylinositol-5-phosphate 4-kinase type 2 gamma)
- PIP4K2B (phosphatidylinositol-5-phosphate 4-kinase type 2 beta)

Identifier: GO:1902633
Synonyms: 1-phosphatidyl-1D-myo-inositol 4,5-bisphosphate metabolism
Parent terms: is a glycerophospholipid metabolic process
Child terms with annotated genes: 1-phosphatidyl-1D-myo-inositol 4,5-bisphosphate catabolic process (1); 1-phosphatidyl-1D-myo-inositol 4,5-bisphosphate biosynthetic process (5)
